Organism: Homo sapiens
Source: miEAA, miRTarBase mature

microRNAs (1):
hsa-miR-9-5p

microRNA set: WNT6
